Disease: CEDNIK syndrome
Species: Xenopus tropicalis
Database: Alliance of Genome Resources disease annotations
Description: A syndrome that has material basis in homozygous mutation in the SNAP29 gene and characterized by a unique constellation of clinical manifestations including microcephaly, severe neurologic impairment, psychomotor retardation, failure to thrive, facial dysmoprhism, palmoplantar keratoderma and late-onset ichthyosis.
Identifier: DOID:0060337
Synonyms: cerebral dysgenesis, neuropathy, ichthyosis and keratoderma syndrome; cerebral dysgenesis, neuropathy, ichthyosis, and palmoplantar keratoderma syndrome
Parent terms: is a autosomal recessive disease; is a palmoplantar keratosis; is a Neurocutaneous Syndromes
Evidence codes: IEA electronic annotation

Associated genes (1):
- snap29 (synaptosome associated protein 29kDa): implicated via orthology, IEA based on SNAP29 (Hsa), Snap29 (Mmu), snap29 (Dre)
